lactation failure
Mus musculus (genes given as human orthologs), Harmonizome dataset MPO Gene-Phenotype Associations

mammary glands do not secrete milk after parturition (Mammalian Phenotype Ontology, MP_0010249)

Link: http://www.informatics.jax.org/searches/Phat.cgi?id=MP:0010249
Set type: phenotype
Association: gene-phenotype associations from phenotyping studies of knockout mice
Measurement: association by various assays depending on phenotype

Genes (12):
AGAP2, B4GALT1, BSX, CCND1, CSN3, ELF5, OXTR, PLG, STAT5A, TNFRSF11A, TNFSF11, VGF
